macular degeneration
Caenorhabditis elegans, Alliance of Genome Resources disease annotations

A retinal degeneration characterized by gradual deterioration of light-sensing cells in the tissues at the back of the eye and has symptom vision loss.

Identifier: DOID:4448
Synonyms: macular degeneration of retina; macular degenerations; macular dystrophies; macular dystrophy; MACULAR DYSTROPHY WITH OR WITHOUT CONE DYSFUNCTION; MACULAR DYSTROPHY WITH OR WITHOUT EXTRAOCULAR FEATURES
Parent terms: is a retinal degeneration; is a Diseases of the Aged
Child terms with annotated genes: vitelliform macular dystrophy (13); bestrophinopathy (13); patterned macular dystrophy (2); retinitis pigmentosa 91 (1); retinal macular dystrophy (1); Sorsby's fundus dystrophy (1); Kuhnt-Junius degeneration (22); degeneration of macula and posterior pole (34); macular retinal edema (6); X-Linked Macular Dystrophy (1)
Evidence codes: IEA electronic annotation

Associated genes (47):
- srp-6 (Serpin domain-containing protein): implicated via orthology, IEA based on SERPING1 (Hsa)
- csb-1 (DNA repair and recombination protein RAD54-like): marker via orthology, IEA based on ERCC6 (Hsa)
- F53H4.6 (DNA repair and recombination protein RAD54-like): marker via orthology, IEA based on ERCC6 (Hsa)
- mec-6 (Mechanosensory abnormality protein 6): implicated via orthology, IEA based on PON1 (Hsa)
- hsp-12.6 (SHSP domain-containing protein): marker via orthology, IEA based on Cryab (Rno)
- K03B8.6 (uncharacterized protein): marker via orthology, IEA based on MMP9 (Hsa)
- ver-1 (Protein ver-1): implicated via orthology, IEA based on KDR (Hsa)
- prmn-1 (PRoMiNin (5-transmembrane domain glycoprotein) homolog): implicated via orthology, IEA based on PROM1 (Hsa)
- srp-2 (Serpin domain-containing protein): implicated via orthology, IEA based on SERPING1 (Hsa) | marker via orthology, IEA based on SERPINE1 (Hsa), SERPING1 (Hsa)
- hsp-12.1 (SHSP domain-containing protein): marker via orthology, IEA based on Cryab (Rno)
- ver-4 (Tyrosine-protein kinase receptor ver-4): implicated via orthology, IEA based on KDR (Hsa)
- hsp-17 (SHSP domain-containing protein): marker via orthology, IEA based on Cryab (Rno)
- scav-3 (Sensory neuron membrane protein 2): implicated via orthology, IEA based on Cd36 (Rno)
- poml-4 (Arylesterase): implicated via orthology, IEA based on PON1 (Hsa)
- scav-5 (SCAVenger receptor (CD36 family) related): implicated via orthology, IEA based on Cd36 (Rno)
- cki-1 (Cyclin-dependent kinase inhibitor 1): marker via orthology, IEA based on CDKN1B (Hsa)
- srp-8 (Serpin domain-containing protein): marker via orthology, IEA based on SERPINE1 (Hsa), SERPING1 (Hsa) | implicated via orthology, IEA based on SERPING1 (Hsa)
- scav-4 (SCAVenger receptor (CD36 family) related): implicated via orthology, IEA based on Cd36 (Rno)
- gst-23 (Glutathione S-transferase): marker via orthology, IEA based on GSTM1 (Hsa) | implicated via orthology, IEA based on GSTM1 (Hsa)
- hsp-12.3 (SHSP domain-containing protein): marker via orthology, IEA based on Cryab (Rno)
- scav-6 (SCAVenger receptor (CD36 family) related): implicated via orthology, IEA based on Cd36 (Rno)
- abt-2 (ABC transporter domain-containing protein): implicated via orthology, IEA based on ABCA4 (Hsa)
- skn-1 (BZIP domain-containing protein;Protein skinhead-1): implicated via orthology, IEA based on NFE2L2 (Hsa)
- sir-2.1 (NAD-dependent protein deacetylase sir-2.1): marker via orthology, IEA based on SIRT1 (Hsa)
- mua-3 (Transmembrane cell adhesion receptor mua-3): implicated via orthology, IEA based on FBN2 (Hsa)
- paqr-2 (Adiponectin receptor protein): implicated via orthology, IEA based on ADIPOR1 (Hsa)
- hsp-12.2 (Heat shock protein Hsp-12.2): marker via orthology, IEA based on Cryab (Rno)
- paqr-1 (Adiponectin receptor protein 1;Progestin and adipoQ receptor-like protein 1): implicated via orthology, IEA based on ADIPOR1 (Hsa)
- xpd-1 (General transcription and DNA repair factor IIH helicase subunit XPD): implicated via orthology, IEA based on ERCC2 (Hsa)
- cki-2 (Cyclin-dependent kinase inhibitor domain-containing protein): marker via orthology, IEA based on CDKN1A (Hsa), CDKN1B (Hsa)
- gst-10 (Glutathione S-transferase P 10;glutathione transferase): marker via orthology, IEA based on GSTM1 (Hsa), GSTM3 (Hsa) | implicated via orthology, IEA based on GSTM1 (Hsa)
- sod-5 (Superoxide dismutase): marker via orthology, IEA based on SOD1 (Hsa)
- ZK1128.7 (SHSP domain-containing protein): marker via orthology, IEA based on Cryab (Rno)
- sod-1 (Superoxide dismutase): marker via orthology, IEA based on SOD1 (Hsa)
- scav-1 (SCAVenger receptor (CD36 family) related): implicated via orthology, IEA based on Cd36 (Rno)
- hsp-1 (Heat shock protein hsp-1): marker via orthology, IEA based on HSPA8 (Hsa)
- poml-3 (SMP-30/Gluconolactonase/LRE-like region domain-containing protein): implicated via orthology, IEA based on PON1 (Hsa)
- gsr-1 (Glutathione reductase, mitochondrial): implicated via orthology, IEA based on GSR (Hsa)
- srp-7 (Serpin domain-containing protein): implicated via orthology, IEA based on SERPING1 (Hsa)
- best-24 (Bestrophin homolog 24): implicated via orthology, IEA based on BEST1 (Hsa)
- dbl-1 (Protein dbl-1): marker via orthology, IEA based on BMP4 (Hsa)
- ver-3 (Tyrosine-protein kinase receptor ver-3): implicated via orthology, IEA based on KDR (Hsa)
- stg-1 (STarGazin (mammalian calcium channel) homolog): implicated via orthology, IEA based on CACNG3 (Hsa)
- zmp-5 (Peptidase metallopeptidase domain-containing protein): implicated via orthology, IEA based on MMP2 (Hsa)
- sknr-1 (BZIP domain-containing protein): implicated via orthology, IEA based on NFE2L2 (Hsa)
- rsp-8 (RNA-binding protein;RRM domain-containing protein): marker via orthology, IEA based on TRA2B (Hsa)
- poml-2 (Arylesterase): implicated via orthology, IEA based on PON1 (Hsa)

Further genes annotated to more specific terms (39):
- best-1 (Bestrophin homolog 1)
- best-15 (Bestrophin homolog 15)
- best-17 (Bestrophin homolog 17)
- best-18 (Bestrophin homolog;Bestrophin homolog 18)
- best-2 (Bestrophin homolog 2)
- best-20 (Bestrophin homolog)
- best-21 (Bestrophin homolog)
- best-22 (Bestrophin homolog;Bestrophin homolog 22)
- best-3 (Bestrophin homolog)
- best-4 (Bestrophin homolog)
- best-5 (Bestrophin homolog 5)
- best-7 (Bestrophin homolog)
- ceh-8 (Homeobox domain-containing protein;Homeobox protein ceh-8)
- cpi-1 (Cystatin cpi-1)
- cpi-2 (Cystatin cpi-2)
- cri-2 (Putative metalloproteinase inhibitor tag-225)
- daf-2 (Insulin-like receptor subunit beta;Protein kinase domain-containing protein;receptor protein-tyrosine kinase)
- F56A4.3 (GST N-terminal domain-containing protein)
- F56A4.4 (GST N-terminal domain-containing protein)
- F59F5.3 (Protein kinase domain-containing protein)
- gldi-2 (EGF-like domain-containing protein)
- glo-4 (X-linked retinitis pigmentosa GTPase regulator homolog)
- gst-1 (Glutathione S-transferase P)
- gst-25 (Glutathione S-transferase)
- gst-41 (glutathione transferase)
- hif-1 (Hypoxia-inducible factor 1;PAS domain-containing protein)
- him-4 (EGF-like domain-containing protein;Ig-like domain-containing protein)
- hmp-1 (Alpha-catenin-like protein hmp-1;Vinculin)
- K08B4.7 (Cystatin)
- let-756 (Protein let-756)
- lev-9 (Protein lev-9)
- mak-2 (MAP kinase-activated protein kinase mak-2)
- mthf-1 (putative methylenetetrahydrofolate reductase (NADPH))
- nex-2 (Annexin)
- pvf-1 (Platelet-derived growth factor (PDGF) family profile domain-containing protein)
- sod-2 (Superoxide dismutase)
- sod-3 (Superoxide dismutase)
- timp-1 (NTR domain-containing protein)
- Y45G12C.3 (GST N-terminal domain-containing protein)
